Structure: thymus (part 2 of 5)
Species: Mus musculus
Database: Alliance of Genome Resources curated wild-type expression
Identifier: EMAPA:18768
Parent terms: is a hemolymphoid system gland; part of hemolymphoid system; part of immune system
Child terms with annotated genes: thymus medullary core (116); thymus thin fibrous capsule (6); thymus cortex (82); thymus epithelium (21); thymus trabecula (1); thymus lymphoid tissue (1); thymus blood vessel (2)
Aspect: anatomical structure

Genes expressed here, continued:
- Cul9: (TS28, western) PMID:21487039
- Cux1: (TS28, northern) PMID:7910552
- Cxcl12: (TS28, RT-PCR); (TS28, RT-PCR) PMID:18648536; 1 more
- Cxcl3: (TS28, knock-in reporter) PMID:24194600
- Cxcl9: (TS28, knock-in reporter) PMID:24194600
- Cxcr3 (C-X-C motif chemokine receptor 3): (TS28, RT-PCR)
- Cxcr4: (TS28, northern) PMID:16940167; (TS28, northern) PMID:8962122; 1 more
- Cyb561d2: (TS28, knock-in reporter) PMID:24194600
- Cyb5d1: (TS28, knock-in reporter) PMID:24194600
- Cyb5d2: (TS28, RT-PCR) PMID:19968755
- Cyb5r3: (TS28, knock-in reporter) PMID:24194600
- Cybb: (TS28, RT-PCR); (TS26, northern) PMID:9611252
- Cyfip2: (TS26, RNA in situ) PMID:30687000; (TS24, RNA in situ) PMID:30687000
- Cyp2b10: (TS28, RT-PCR) PMID:22154759
- Cyp3a11 (cytochrome P450, family 3, subfamily a, polypeptide 11): (TS27, RT-PCR) PMID:22154759; (TS28, RT-PCR) PMID:22154759; 1 more
- Cyp4a14: (TS28, RT-PCR) PMID:22154759; (TS27, RT-PCR) PMID:22154759; 1 more
- Cyp7b1: (TS28, RT-PCR)
- Cyren: (TS28, knock-in reporter) PMID:24194600
- D11Pas14: (TS28, RT-PCR) PMID:12383505
- D11Pas17: (TS28, RT-PCR) PMID:12383505
- D11Pas21: (TS28, RT-PCR) PMID:12383505
- D11Pas22: (TS28, RT-PCR) PMID:12383505
- D11Pas23: (TS28, RT-PCR) PMID:12383505
- D11Pas27: (TS28, RT-PCR) PMID:12383505
- D11Pas29: (TS28, RT-PCR) PMID:12383505
- D11Pas30: (TS28, RT-PCR) PMID:12383505
- D11Pas33: (TS28, RT-PCR) PMID:12383505
- D11Pas42: (TS28, RT-PCR) PMID:12383505
- D11Pas48: (TS28, RT-PCR) PMID:12383505
- D11Pas49: (TS28, RT-PCR) PMID:12383505
- D11Pas56: (TS28, RT-PCR) PMID:12383505
- D11Pas57: (TS28, RT-PCR) PMID:12383505
- D11Pas59: (TS28, RT-PCR) PMID:12383505
- D11Pas61: (TS28, RT-PCR) PMID:12383505
- D11Pas70: (TS28, RT-PCR) PMID:12383505
- D11Pas73: (TS28, RT-PCR) PMID:12383505
- D11Pas74: (TS28, RT-PCR) PMID:12383505
- D11Pas75: (TS28, RT-PCR) PMID:12383505
- D11Pas76: (TS28, RT-PCR) PMID:12383505
- D11Pas77: (TS28, RT-PCR) PMID:12383505
- D11Pas78: (TS28, RT-PCR) PMID:12383505
- D16Ertd472e: (TS28, RT-PCR) PMID:12466854
- D1Pas1: (TS28, knock-in reporter) PMID:24194600
- D430041D05Rik: (TS24, RNA in situ) PMID:10568747
- Daam1: (TS28, knock-in reporter) PMID:24194600
- Dact1: (TS28, RT-PCR) PMID:24681206; (TS28, northern) PMID:16881060
- Dact2: (TS28, northern) PMID:16881060
- Dact3: (TS28, northern) PMID:16881060
- Dad1: (TS28, RT-PCR)
- Dag1: (TS28, RT-PCR)
- Dap3: (TS28, northern) PMID:11017876
- Daxx: (TS28, RT-PCR) PMID:15112104
- Dbn1: (TS28, knock-in reporter) PMID:24194600
- Dbr1: (TS28, knock-in reporter) PMID:24194600
- Dcaf10: (TS28, knock-in reporter) PMID:24194600
- Dcc: (TS28, RNase protection) PMID:8570174; (TS28, RT-PCR) PMID:8570174
- Dchs1: (TS28, RT-PCR) PMID:16059920
- Dcn: (TS28, northern) PMID:11152695
- Dctn2: (TS28, knock-in reporter) PMID:24194600
- Dcxr: (TS28, knock-in reporter) PMID:24194600
- Ddit3: (TS28, knock-in reporter) PMID:24194600
- Ddrgk1: (TS28, knock-in reporter) PMID:24194600
- Ddt (D-dopachrome tautomerase): (TS28, knock-in reporter) PMID:24194600
- Ddx39a: (TS28, knock-in reporter) PMID:24194600
- Ddx3x: (TS28, RT-PCR); (TS28, RT-PCR) PMID:16728723; 1 more
- Ddx3y: (TS28, RT-PCR) PMID:16728723
- Ddx54: (TS28, knock-in reporter) PMID:24194600
- Dennd2d: (TS28, knock-in reporter) PMID:24194600
- Deup1: (TS28, knock-in reporter) PMID:24194600
- Dffa: (TS28, northern) PMID:10601318
- Dgcr2: (TS28, RT-PCR)
- Dgkd: (TS28, RT-PCR) PMID:17021016
- Dhfr: (TS28, RNase protection) PMID:1989904
- Dhh: (TS28, RT-PCR)
- Dhx29 (DExH-box helicase 29): (TS28, knock-in reporter) PMID:24194600
- Dhx30 (DExH-box helicase 30): (TS28, knock-in reporter) PMID:24194600
- Dicer1: (TS28, RT-PCR) PMID:11889553
- Dip2a: (TS28, RT-PCR) PMID:20861081; (TS28, RT-PCR) PMID:12466854
- Dixdc1 (DIX domain containing 1): (TS28, RT-PCR) PMID:15857680; (TS28, northern) PMID:15857680
- Dkk1: (TS28, RT-PCR) PMID:10495270
- Dkk2: (TS28, RT-PCR) PMID:10495270
- Dkk3: (TS28, RT-PCR) PMID:10495270
- Dlc1: (TS28, western) PMID:20199662; (TS28, northern) PMID:20199662; 1 more
- Dleu2: (TS25, RNA in situ) PMID:15188451
- Dlg5: (TS28, knock-in reporter) PMID:24194600
- Dlgap5: (TS28, northern) PMID:18676373
- Dlk1: (TS24, immunohistochemistry) PMID:30888503; (TS28, northern) PMID:19194500
- Dlk2: (TS24, immunohistochemistry) PMID:30888503; (TS24, RNA in situ) PMID:30888503
- Dll1: (TS26, immunohistochemistry) PMID:22430492
- Dll4: (TS26, immunohistochemistry) PMID:33369874; (TS24, RNA in situ) PMID:11798067; 1 more
- Dlx5: (TS28, RT-PCR) PMID:15362572
- Dmap1: (TS28, knock-in reporter) PMID:24194600
- Dmbx1: (TS28, RNA in situ) PMID:20932939; (TS27, RNA in situ) PMID:20932939
- Dmp1: (TS28, knock-in reporter) PMID:24194600
- Dmpk: (TS28, RT-PCR) PMID:9158137
- Dnaja1 (DnaJ heat shock protein family (Hsp40) member A1): (TS28, knock-in reporter) PMID:24194600
- Dnaja4: (TS28, knock-in reporter) PMID:24194600
- Dnajb12: (TS28, knock-in reporter) PMID:24194600
- Dnajb3: (TS28, knock-in reporter) PMID:24194600
- Dnajb6: (TS25, RNA in situ) PMID:10021343
- Dnajc14: (TS28, knock-in reporter) PMID:24194600
- Dnajc16: (TS28, knock-in reporter) PMID:24194600
- Dnajc2: (TS28, RT-PCR)
- Dnajc28: (TS28, knock-in reporter) PMID:24194600
- Dnajc3: (TS28, RT-PCR)
- Dnajc9: (TS28, knock-in reporter) PMID:24194600
- Dnase1l2: (TS28, knock-in reporter) PMID:24194600
- Dnm2: (TS24, RNA in situ) PMID:23092955
- Dnmt1: (TS26, western) PMID:20439742; (TS26, RNA in situ) PMID:9794235; 2 more
- Dnmt3a: (TS26, RT-PCR) PMID:20439742; (TS26, western) PMID:20439742
- Dnmt3b: (TS26, western) PMID:20439742; (TS26, RT-PCR) PMID:20439742; 1 more
- Dnmt3l: (TS28, northern) PMID:12787504; (TS28, RT-PCR) PMID:11306809; 1 more
- Dntt: (TS28, RT-PCR) PMID:9619371; (TS28, RT-PCR) PMID:7675042; 5 more
- Dnttip1: (TS28, knock-in reporter) PMID:24194600
- Dock1: (TS28, northern) PMID:18820033
- Dock5: (TS28, northern) PMID:18820033
- Dok2: (TS28, western) PMID:10428862
- Dok5: (TS28, RT-PCR) PMID:19800350
- Donson: (TS28, RT-PCR) PMID:12466854
- Dop1b: (TS28, RT-PCR) PMID:12466854
- Dph1: (TS28, northern) PMID:11527402
- Dpm2: (TS28, knock-in reporter) PMID:24194600
- Dpm3: (TS28, knock-in reporter) PMID:24194600
- Dpp4: (TS24, RNase protection) PMID:1370813; (TS28, RNase protection) PMID:1370813; 2 more
- Dpp8: (TS28, western) PMID:19581630; (TS25, RNA in situ) PMID:19581630
- Dpp9: (TS25, RNA in situ) PMID:19581630
- Dppa3: (TS28, northern) PMID:11900980
- Dppa5a: (TS28, northern) PMID:12787504
- Dpy19l4: (TS28, northern) PMID:11297529
- Dram1: (TS28, knock-in reporter) PMID:24194600
- Dram2 (DNA-damage regulated autophagy modulator 2): (TS28, knock-in reporter) PMID:24194600
- Drd1: (TS28, RT-PCR)
- Drd4: (TS28, RT-PCR)
- Drd5: (TS28, RT-PCR)
- Drg1: (TS27, RNA in situ) PMID:1280421
- Drosha: (TS28, RT-PCR) PMID:12191433
- Drp2: (TS28, RT-PCR)
- Dsc2: (TS28, RT-PCR); (TS24, RNA in situ) PMID:9404003
- Dsc3: (TS24, RNA in situ) PMID:9404003
- Dst (dystonin): (TS28, knock-in reporter) PMID:24194600
- Dstn: (TS28, western) PMID:15649475
- Dstyk: (TS28, northern) PMID:17123648
- Dtl: (TS28, RT-PCR) PMID:17107960
- Duoxa2: (TS28, RT-PCR) PMID:20233719
- Dvl2: (TS28, RT-PCR); (TS28, RNase protection) PMID:8887313
- Dvl3: (TS28, RT-PCR)
- Dynlt1b (dynein light chain Tctex-type 1B): (TS28, northern) PMID:9185665
- Dyrk1a: (TS28, RT-PCR) PMID:12466854; (TS25, RNA in situ) PMID:8975710; 1 more
- Dyrk2 (dual-specificity tyrosine phosphorylation regulated kinase 2): (TS28, northern) PMID:11159515
- Dyrk3: (TS28, northern) PMID:11159515
- E2f1: (TS26, RNA in situ) PMID:9376316
- E2f2 (E2F transcription factor 2): (TS26, northern) PMID:9149906; (TS26, RNA in situ) PMID:9376316; 1 more
- E2f4: (TS28, northern) PMID:7958925; (TS26, RNA in situ) PMID:9376316
- E2f6: (TS28, northern) PMID:11594747
- E330034G19Rik: (TS27, RT-PCR) PMID:17567914
- Eaf1: (TS28, knock-in reporter) PMID:24194600
- Eaf2: (TS28, northern) PMID:14517999
- Ebf1: (TS26, RT-PCR) PMID:14512296
- Eci2 (enoyl-Coenzyme A delta isomerase 2): (TS28, knock-in reporter) PMID:24194600
- Ecscr: (TS28, RT-PCR) PMID:19416853; (TS28, northern) PMID:19416853; 1 more
- Eda2r (ectodysplasin A2 receptor): (TS28, RT-PCR) PMID:14749376
- Edn1: (TS28, RT-PCR)
- Edn2: (TS28, knock-in reporter) PMID:24194600
- Eef1a1: (TS28, RT-PCR)
- Eef1akmt2: (TS28, knock-in reporter) PMID:24194600
- Eef1b2: (TS28, RT-PCR) PMID:24589776; (TS27, RT-PCR) PMID:24589776
- Efcab6 (EF-hand calcium binding domain 6): (TS28, knock-in reporter) PMID:24194600
- Efemp1: (TS28, knock-in reporter) PMID:24194600
- Efemp2: (TS28, knock-in reporter); (TS28, RT-PCR)
- Efhb (EF hand domain family, member B): (TS28, RT-PCR) PMID:15112104
- Efna4: (TS28, knock-in reporter) PMID:24194600
- Efs: (TS28, RT-PCR)
- Egfl7: (TS28, RT-PCR) PMID:15162510
- Egfl8: (TS28, RT-PCR) PMID:15162510
- Ei24: (TS28, RT-PCR)
- Eif1b: (TS28, knock-in reporter) PMID:24194600
- Eif2ak4: (TS26, RT-PCR) PMID:32324833
- Eif4ebp1: (TS28, western) PMID:33303641
- Eif4h: (TS28, knock-in reporter) PMID:24194600
- Elavl1: (TS28, western) PMID:11103939; (TS28, knock-in reporter) PMID:24194600
- Elavl2: (TS27, RT-PCR) PMID:17567914
- Elf2: (TS28, RNA in situ) PMID:20932939; (TS28, RT-PCR) PMID:20932939; 1 more
- Elf3: (TS28, RT-PCR) PMID:20932939; (TS28, knock-in reporter) PMID:24194600
- Elf4: (TS27, RNA in situ) PMID:20932939; (TS28, RNA in situ) PMID:20932939
- Elf5: (TS27, RNA in situ) PMID:20932939; (TS28, RNA in situ) PMID:20932939
- Elk1: (TS28, RNA in situ) PMID:20932939; (TS27, RNA in situ) PMID:20932939
- Elk3: (TS27, RNA in situ) PMID:20932939; (TS28, RT-PCR) PMID:20932939
- Elk4: (TS28, RNA in situ) PMID:20932939
- Elmo1: (TS28, RT-PCR) PMID:31521773
- Elmo2: (TS28, RT-PCR) PMID:31521773
- Elmo3: (TS28, RT-PCR) PMID:31521773
- Elof1: (TS28, knock-in reporter) PMID:24194600
- Emc8: (TS28, knock-in reporter) PMID:24194600
- Emc9: (TS28, RT-PCR) PMID:11345588
- Emg1: (TS28, knock-in reporter) PMID:24194600
- Emilin1: (TS28, RT-PCR) PMID:14996434
- Emilin2: (TS28, RT-PCR) PMID:14996434
- Emp3: (TS28, northern) PMID:9204931
- En1: (TS28, RT-PCR)
- En2: (TS27, RNA in situ) PMID:20932939
- Eno2: (TS28, RT-PCR)
- Eno3: (TS28, RT-PCR)
- Enpp5: (TS28, knock-in reporter) PMID:24194600
- Entpd5: (TS28, northern) PMID:10506756; (TS28, western) PMID:10506756
- Epas1: (TS27, RNA in situ) PMID:20932939; (TS28, RNA in situ) PMID:20932939; 1 more
- Epb41: (TS28, knock-in reporter) PMID:24194600
- Epb41l1: (TS28, knock-in reporter) PMID:24194600
- Epb41l2: (TS24, RNA in situ) PMID:15226823
- Epcam: (TS28, immunohistochemistry) PMID:17599412; (TS25, immunohistochemistry) PMID:22425250; 1 more
- Epcip: (TS28, RT-PCR) PMID:12466854
- Epha1: (TS28, northern) PMID:8552593
- Epha4: (TS28, northern) PMID:1281307
- Ephb3: (TS24, RNA in situ) PMID:7478528
- Ephb4: (TS24, RNA in situ) PMID:7478528; (TS28, RT-PCR)
- Ephb6 (Eph receptor B6): (TS25, western) PMID:12379224; (TS28, western) PMID:12379224; 2 more
- Eps8l1: (TS28, RT-PCR) PMID:14565974
- Eps8l2: (TS28, RT-PCR) PMID:14565974
- Eps8l3: (TS28, RT-PCR) PMID:14565974
- Erap1: (TS28, RT-PCR)
- Eras: (TS28, northern) PMID:12787504; (TS28, RT-PCR) PMID:28117393
- Erbb2: (TS28, RT-PCR)
- Erf: (TS28, RNA in situ) PMID:20932939; (TS27, RNA in situ) PMID:20932939
- Erg: (TS28, RT-PCR) PMID:12466854; (TS28, immunohistochemistry) PMID:21060730
- Ermp1 (endoplasmic reticulum metallopeptidase 1): (TS28, knock-in reporter) PMID:24194600
- Ern1: (TS28, RT-PCR) PMID:11146108
- Esr1: (TS28, RT-PCR); (TS27, RNA in situ) PMID:20932939; 1 more
- Esrra: (TS28, RT-PCR); (TS28, knock-in reporter); 1 more
- Esrrg (estrogen-related receptor gamma): (TS28, RNA in situ) PMID:20932939; (TS27, RNA in situ) PMID:20932939; 2 more
- Etfbkmt: (TS28, knock-in reporter) PMID:24194600
- Etnk1: (TS24, RNA in situ) PMID:15226823
- Ets1: (TS28, RT-PCR) PMID:20932939; (TS28, northern) PMID:7689222; 1 more
- Ets2: (TS27, RNA in situ) PMID:20932939; (TS28, RNA in situ) PMID:20932939; 2 more
- Etv1: (TS27, RNA in situ) PMID:20932939; (TS28, northern) PMID:1340465; 1 more
- Etv2: (TS28, RNA in situ) PMID:20932939; (TS27, RNA in situ) PMID:20932939
- Etv4: (TS28, RNA in situ) PMID:20932939; (TS27, RNA in situ) PMID:20932939
- Etv5: (TS28, RNA in situ) PMID:20932939; (TS27, RNA in situ) PMID:20932939; 1 more
- Etv6: (TS28, RNA in situ) PMID:20932939; (TS27, RNA in situ) PMID:20932939
- Eva1c: (TS28, RT-PCR) PMID:12466854
- Evi2b: (TS28, knock-in reporter) PMID:24194600
- Evl: (TS28, western) PMID:10069337
- Ewsr1: (TS28, western) PMID:11422378
- Exosc8: (TS28, knock-in reporter) PMID:24194600
- Extl3: (TS28, northern) PMID:14618397
- Eya2: (TS28, northern) PMID:9049631
- Ezh1: (TS28, RT-PCR) PMID:28254491; (TS28, RT-PCR) PMID:9584197; 1 more
- Ezh2: (TS26, RNA in situ) PMID:8861097; (TS28, RT-PCR) PMID:8861097; 3 more
- Ezr: (TS28, RT-PCR)
- F13a1: (TS28, knock-in reporter) PMID:24194600
- F2r (coagulation factor II thrombin receptor): (TS28, northern) PMID:15457341
- F2rl1: (TS28, RT-PCR) PMID:20152175
- F7: (TS28, RT-PCR)
- Fabp3: (TS28, RT-PCR)
- Fadd: (TS28, RT-PCR); (TS28, western) PMID:31519886
- Faf1: (TS28, RT-PCR); (TS28, northern) PMID:18303090; 1 more
- Faim: (TS28, northern) PMID:11483211
- Faim2: (TS28, RT-PCR)
- Fam120b: (TS28, knock-in reporter) PMID:24194600
- Fam13b: (TS28, knock-in reporter) PMID:24194600
- Fam217b: (TS28, knock-in reporter) PMID:24194600
- Fam220a: (TS28, western) PMID:23917203
- Fam246a: (TS28, RT-PCR) PMID:32668405
- Fam3c (FAM3 metabolism regulating signaling molecule C): (TS28, western) PMID:27256505
- Fanca: (TS28, western) PMID:11918676; (TS28, northern) PMID:11918676
- Fancg: (TS28, western) PMID:11918676; (TS28, northern) PMID:11918676
- Fas: (TS28, RT-PCR)
- Fasl: (TS27, western) PMID:12717433; (TS28, RT-PCR); 1 more
- Fastkd5: (TS28, knock-in reporter) PMID:24194600
- Fat1: (TS28, RT-PCR) PMID:16059920
- Fat2: (TS28, RT-PCR) PMID:16059920
- Fat4: (TS28, RT-PCR) PMID:16059920
- Fbp2: (TS28, RT-PCR)
- Fbxl5: (TS28, RT-PCR) PMID:23135277
- Fbxo11: (TS28, knock-in reporter) PMID:24194600
- Fbxo15: (TS28, northern) PMID:12787504
- Fbxo30: (TS28, knock-in reporter) PMID:24194600
- Fbxo6 (F-box protein 6): (TS28, northern) PMID:12939278
- Fcer2a: (TS28, immunohistochemistry) PMID:33542915
- Fcgbp: (TS28, knock-in reporter) PMID:24194600
- Fcnb: (TS26, northern) PMID:9611252
- Fdxacb1: (TS28, knock-in reporter) PMID:24194600
- Fermt1: (TS28, northern) PMID:16876785; (TS28, RT-PCR) PMID:16876785
- Fermt2: (TS28, RT-PCR) PMID:16876785; (TS28, northern) PMID:16876785
- Fermt3: (TS28, northern) PMID:16876785; (TS28, RT-PCR) PMID:16876785; 1 more
- Fezf2: (TS28, northern) PMID:15188439
- Fgd1: (TS28, RT-PCR)
- Fgd5: (TS28, RT-PCR) PMID:22328776
- Fgf10: (TS28, RT-PCR) PMID:28336912
- Fgf11: (TS26, RNA in situ) PMID:10644718
- Fgf14: (TS28, RNase protection) PMID:10640713; (TS24, RNA in situ) PMID:10640713; 1 more
- Fgf2: (TS24, immunohistochemistry) PMID:11819092
- Fgf21: (TS28, northern) PMID:10858549; (TS28, RT-PCR) PMID:28336912; 2 more
- Fgf7: (TS28, RT-PCR) PMID:28336912; (TS24, RNA in situ) PMID:7655084
- Fgfbp1: (TS24, immunohistochemistry) PMID:11819092
- Fgfr1: (TS28, RT-PCR); (TS28, RT-PCR) PMID:28336912; 1 more
- Fgfr2 (fibroblast growth factor receptor 2): (TS28, RT-PCR) PMID:28336912; (TS24, RNA in situ) PMID:7655084; 1 more
- Fgfr3: (TS28, northern) PMID:8382556; (TS28, RT-PCR) PMID:28336912
- Fgfr4: (TS28, RT-PCR) PMID:28336912
- Fhl3: (TS28, RNA in situ) PMID:20932939
- Fibin: (TS28, RT-PCR) PMID:21615908
- Fitm2 (fat storage-inducing transmembrane protein 2): (TS28, knock-in reporter) PMID:24194600
- Fkbp15: (TS26, western) PMID:16756961
- Fkbp5: (TS28, knock-in reporter) PMID:24194600; (TS28, RT-PCR)
- Fkbp8: (TS28, western) PMID:25077969
- Flcn: (TS28, RT-PCR) PMID:19850877
- Flot2: (TS28, RT-PCR)
- Flt1: (TS25, RNA in situ) PMID:8573716; (TS28, RT-PCR)
- Flt3: (TS28, RT-PCR) PMID:1648448; (TS28, northern) PMID:1648448; 1 more
- Flt3l (FMS-like tyrosine kinase 3 ligand): (TS28, northern) PMID:8765501
- Fmn1: (TS28, northern) PMID:2392150
- Fmnl1: (TS28, western) PMID:10958683
- Fn1: (TS28, immunohistochemistry) PMID:7687262; (TS24, immunohistochemistry) PMID:8937746
- Fndc7: (TS28, knock-in reporter) PMID:24194600
- Fnta: (TS28, RT-PCR); (TS28, knock-in reporter) PMID:24194600
- Fos: (TS28, RT-PCR)
- Fosl2: (TS28, RT-PCR) PMID:7700631
- Foxb1: (TS28, RNase protection) PMID:7689224
- Foxb2: (TS28, RNase protection) PMID:7689224
- Foxc1: (TS27, northern) PMID:8798505; (TS28, RNase protection) PMID:9767123; 3 more
- Foxg1: (TS28, RNA in situ) PMID:20932939; (TS24, immunohistochemistry) PMID:22087235; 1 more
- Foxi2: (TS26, RNA in situ) PMID:16289364
- Foxk1: (TS28, RT-PCR) PMID:20932939
- Foxm1: (TS28, northern) PMID:9108152
- Foxn1: (TS26, RT-PCR) PMID:10925280; (TS26, RT-PCR) PMID:7969402; 15 more
- Foxn3: (TS28, RNA in situ) PMID:20932939; (TS28, RT-PCR) PMID:20691664
- Foxo1: (TS27, RNA in situ) PMID:20932939; (TS28, RNA in situ) PMID:20932939; 1 more
- Foxo3: (TS28, knock-in reporter) PMID:24194600
- Foxo6: (TS26, RNA in situ) PMID:12857750
- Foxp1: (TS28, knock-in reporter) PMID:24194600
- Foxp3: (TS28, RNA in situ) PMID:20932939; (TS27, RNA in situ) PMID:20932939
- Foxp4 (forkhead box P4): (TS28, RT-PCR) PMID:20932939; (TS28, RNA in situ) PMID:20932939; 1 more
- Foxs1: (TS28, RNase protection) PMID:7689224; (TS24, RT-PCR) PMID:18288644
- Fpgs: (TS28, RT-PCR)
- Fras1 (Fraser extracellular matrix complex subunit 1): (TS28, RT-PCR) PMID:17462874
- Frat1: (TS28, northern) PMID:9034327; (TS28, northern) PMID:10534617
- Frem1: (TS28, RT-PCR) PMID:17462874
- Frem2: (TS28, RT-PCR) PMID:17462874
- Frmd4b: (TS28, knock-in reporter) PMID:24194600
- Frs2: (TS28, knock-in reporter) PMID:24194600
- Frzb: (TS28, RT-PCR)
- Fscn1: (TS28, knock-in reporter) PMID:24194600
- Fstl1: (TS28, RT-PCR) PMID:20861081
- Fstl3: (TS28, knock-in reporter) PMID:24194600
- Fto: (TS28, RT-PCR) PMID:10501967
- Furin: (TS28, knock-in reporter) PMID:24194600
- Fus: (TS28, western) PMID:11422378; (TS27, RNA in situ) PMID:16033648
- Fxn: (TS28, northern) PMID:9241270
- Fyn: (TS28, northern) PMID:9185665
- Fzd1: (TS28, RT-PCR); (TS28, knock-in reporter)
- Fzd10: (TS28, RT-PCR)
- Fzd2: (TS28, knock-in reporter) PMID:24194600
- Fzd3 (frizzled class receptor 3): (TS28, RT-PCR) PMID:9160667
- Fzd4: (TS28, knock-in reporter) PMID:24194600
- Fzd6: (TS28, RT-PCR)
- Fzd7: (TS28, RT-PCR) PMID:9160667
- Fzd8: (TS28, RT-PCR)
- Gaa: (TS28, RNA in situ) PMID:10233847
- Gab1: (TS28, western) PMID:30154213
- Gabarapl2: (TS28, knock-in reporter) PMID:24194600
- Gabbr1: (TS28, RT-PCR); (TS28, knock-in reporter)
- Gabpa: (TS28, western) PMID:1340465; (TS28, RT-PCR) PMID:12466854; 2 more
- Gabpb1: (TS28, northern) PMID:15656975
- Gabra3: (TS28, RT-PCR)
- Gabrp: (TS28, RT-PCR)
- Gabrq (gamma-aminobutyric acid type A receptor subunit theta): (TS28, RT-PCR)
- Gad1: (TS28, RT-PCR)
- Gal: (TS28, RT-PCR); (TS28, knock-in reporter) PMID:24194600
- Galnt17: (TS28, knock-in reporter) PMID:24194600
- Galp: (TS28, knock-in reporter) PMID:24194600
- Gart: (TS28, RT-PCR) PMID:12466854
- Gas1 (growth arrest specific 1): (TS28, RT-PCR)
- Gata2: (TS28, knock-in reporter) PMID:16461905
- Gata3: (TS28, RNA in situ) PMID:7862157; (TS24, RNA in situ) PMID:7862157; 2 more
- Gata3un: (TS28, RT-PCR) PMID:28819115
- Gatad1: (TS28, northern) PMID:12062807
- Gatd3a: (TS28, RT-PCR) PMID:12466854
- Gba1: (TS27, RNA in situ) PMID:11749048
- Gc: (TS28, knock-in reporter) PMID:24194600
- Gcdh (glutaryl-Coenzyme A dehydrogenase): (TS28, RT-PCR)
- Gck: (TS28, RT-PCR)
- Gclc: (TS24, RNA in situ) PMID:11933164
- Gclm: (TS24, RNA in situ) PMID:11933164
- Gcm1: (TS28, knock-in reporter) PMID:12351183; (TS28, RT-PCR) PMID:12351183; 3 more
- Gcm2: (TS28, RT-PCR) PMID:21203493; (TS26, RT-PCR) PMID:21203493; 3 more
- Gcn1: (TS26, RT-PCR) PMID:32324833
- Gcsam: (TS28, RT-PCR)
- Gdf15: (TS28, RT-PCR) PMID:10524241
- Gdf3: (TS28, northern) PMID:12787504
- Gdi2: (TS24, RNA in situ) PMID:7543319
- Gdnf (glial cell line derived neurotrophic factor): (TS28, RT-PCR) PMID:12884298; (TS28, RT-PCR)
- Gfi1: (TS28, RT-PCR) PMID:24013501
- Gfod1: (TS28, knock-in reporter) PMID:24194600
- Gfpt1: (TS28, knock-in reporter) PMID:24194600
- Gfra1: (TS28, RT-PCR) PMID:12884298
- Gh: (TS28, knock-in reporter) PMID:24194600
- Ghitm: (TS28, northern) PMID:16412389
- Ghr: (TS28, RT-PCR)
- Ghrh: (TS28, RT-PCR)
- Ghsr: (TS28, knock-in reporter) PMID:24194600
- Gimap6: (TS28, knock-in reporter) PMID:24194600
- Gimap8: (TS28, knock-in reporter) PMID:24194600
- Gins1: (TS28, immunohistochemistry) PMID:16287864; (TS28, RT-PCR) PMID:16287864
- Gipc1: (TS28, northern) PMID:15527962
- Gja1 (gap junction protein, alpha 1): (TS27, nuclease S1) PMID:2060697; (TS25, nuclease S1) PMID:2060697; 1 more
- Gjb2 (gap junction protein, beta 2): (TS27, nuclease S1) PMID:2060697; (TS28, nuclease S1) PMID:2060697
- Gla (galactosidase, alpha): (TS28, RT-PCR)
- Glcci1: (TS28, RT-PCR) PMID:12557054; (TS28, northern) PMID:12557054
- Glg1: (TS28, northern) PMID:20023171
- Gli1: (TS28, RT-PCR) PMID:10981962
- Gli2: (TS28, RT-PCR) PMID:10981962
- Gli3: (TS28, northern) PMID:1289066; (TS28, RT-PCR) PMID:10981962
- Glis1: (TS28, northern) PMID:12042312; (TS28, RT-PCR) PMID:12042312
- Glis3: (TS28, northern) PMID:14500813
- Glrp1: (TS28, RT-PCR)
- Gmcl1: (TS28, northern) PMID:10448096
- Gmfg: (TS28, northern) PMID:16873721
- Gmnn: (TS28, western) PMID:16924111; (TS28, northern) PMID:16924111
- Gnb1: (TS28, RT-PCR)
- Gnb1l: (TS28, northern) PMID:11350118
- Gnpda2: (TS28, knock-in reporter) PMID:24194600
- Gnpnat1: (TS28, northern) PMID:10777580
- Gnptg: (TS28, RT-PCR) PMID:15716021
- Golga7: (TS28, knock-in reporter) PMID:24194600
- Gp9: (TS28, knock-in reporter) PMID:24194600
- Gpld1 (glycosylphosphatidylinositol specific phospholipase D1): (TS28, knock-in reporter) PMID:24194600
- Gpnmb: (TS28, knock-in reporter) PMID:24194600
- Gpr137b: (TS28, knock-in reporter) PMID:24194600
- Gpr142: (TS26, RNA in situ) PMID:16378626
- Gpr151 (G protein-coupled receptor 151): (TS28, RT-PCR)
- Gpr19 (G protein-coupled receptor 19): (TS28, RT-PCR)
- Gpr20: (TS28, knock-in reporter) PMID:24194600
- Gpr37: (TS28, RT-PCR)
- Gpr6: (TS28, RT-PCR)
- Gpr63: (TS28, knock-in reporter) PMID:24194600
- Gpr65: (TS28, RT-PCR)
- Gpr83: (TS28, RT-PCR)
- Gpr87: (TS28, knock-in reporter) PMID:24194600
- Gprc5b: (TS28, RT-PCR) PMID:15677768
- Gprc5d (G protein-coupled receptor, family C, group 5, member D): (TS28, RT-PCR) PMID:15677768
- Gps1: (TS28, northern) PMID:15183309
- Gpsm3: (TS28, knock-in reporter) PMID:24194600
- Gpx1: (TS24, RNA in situ) PMID:15789223; (TS28, knock-in reporter) PMID:24194600; 1 more
- Gpx3: (TS28, knock-in reporter) PMID:24194600
- Gpx4: (TS28, northern) PMID:12745070; (TS26, RNA in situ) PMID:16458079; 1 more
- Grb2: (TS28, RT-PCR); (TS25, RNA in situ) PMID:7689150; 1 more
- Grcc10: (TS28, knock-in reporter) PMID:24194600
- Greb1l (growth regulation by estrogen in breast cancer-like): (TS24, RNA in situ) PMID:29100091
- Gria3: (TS28, knock-in reporter)
- Grid1: (TS28, RT-PCR)
- Grik5: (TS28, RT-PCR)
- Grk5: (TS28, RT-PCR); (TS28, knock-in reporter); 1 more
- Grm3: (TS28, RT-PCR)
- Gsc (goosecoid homeobox): (TS28, RT-PCR) PMID:9598346
- Gsc2: (TS28, RT-PCR) PMID:9598346
- Gsdme: (TS28, northern) PMID:8649829; (TS28, RT-PCR)
- Gsk3b: (TS28, knock-in reporter); (TS28, RT-PCR)
- Gsn: (TS28, western) PMID:9819354; (TS28, northern) PMID:7720072
- Gstt2: (TS28, RT-PCR)
- Gsx1: (TS28, RNA in situ) PMID:20932939; (TS27, RNA in situ) PMID:20932939
- Gtf2i: (TS28, RT-PCR) PMID:19111598
- Gtf2ird1: (TS28, RT-PCR) PMID:19111598; (TS28, northern) PMID:10861001; 1 more
- Gtsf1l: (TS28, RT-PCR) PMID:17919994
- Gucy2g: (TS28, RT-PCR) PMID:14713286
- H19: (TS28, northern) PMID:1811930
- H2-D1: (TS28, RT-PCR) PMID:18416856; (TS28, RT-PCR)
- H2-DMa: (TS28, RT-PCR)
- H2-DMb1 (histocompatibility 2, class II, locus Mb1): (TS28, RT-PCR); (TS28, northern) PMID:8774363
- H2-K1: (TS28, RT-PCR) PMID:15112104; (TS28, RT-PCR) PMID:18416856
- H2-M2: (TS28, immunohistochemistry) PMID:33542915; (TS28, RT-PCR) PMID:18416856
- H2-M3: (TS28, RT-PCR) PMID:18416856
- H2-M5: (TS28, RT-PCR) PMID:18416856
- H2-Ob: (TS28, northern) PMID:8774363
- H2-Q1 (histocompatibility 2, Q region locus 1): (TS28, RT-PCR) PMID:18416856
- H2-Q10: (TS28, RT-PCR) PMID:18416856
- H2-Q2: (TS28, RT-PCR) PMID:18416856
- H2-Q4 (histocompatibility 2, Q region locus 4): (TS28, RT-PCR) PMID:18416856
- H2-Q5: (TS27, northern) PMID:8429526; (TS28, northern) PMID:8429526; 1 more
- H2-Q6: (TS28, RT-PCR) PMID:18416856
- H2-Q7: (TS28, RT-PCR) PMID:18416856
- H2-T10: (TS28, RT-PCR) PMID:18416856
- H2-T11-ps (histocompatibility 2, T region locus 11, pseudogene): (TS28, RT-PCR) PMID:18416856
- H2-T22: (TS28, RT-PCR) PMID:18416856
- H2-T23: (TS28, RT-PCR) PMID:18416856
- H2-T24: (TS28, RT-PCR) PMID:18416856
- H2-T27: (TS28, RT-PCR) PMID:18416856
- H2-T3: (TS28, RT-PCR) PMID:18416856
- H2-T5: (TS28, RT-PCR) PMID:18416856
- H2-T7: (TS28, RT-PCR) PMID:18416856
- H2bc4: (TS28, RT-PCR) PMID:12466854
- H3c2: (TS28, RT-PCR) PMID:26159997
- H3c6: (TS28, RT-PCR) PMID:26159997
- H3f3a: (TS28, RT-PCR) PMID:26159997
- H3f3b: (TS28, knock-in reporter) PMID:24194600; (TS28, RT-PCR) PMID:26159997
- H4c1: (TS28, RT-PCR) PMID:21605641; (TS27, RT-PCR) PMID:21605641
- H4c11: (TS28, RT-PCR) PMID:21605641; (TS27, RT-PCR) PMID:21605641
- H4c12: (TS28, RT-PCR) PMID:21605641; (TS27, RT-PCR) PMID:21605641
- H4c14: (TS28, RT-PCR) PMID:21605641; (TS27, RT-PCR) PMID:21605641
- H4c16: (TS28, RT-PCR) PMID:21605641; (TS27, RT-PCR) PMID:21605641
- H4c17: (TS28, RT-PCR) PMID:21605641; (TS27, RT-PCR) PMID:21605641
- H4c2: (TS27, RT-PCR) PMID:21605641; (TS28, RT-PCR) PMID:21605641
- H4c3: (TS27, RT-PCR) PMID:21605641; (TS28, RT-PCR) PMID:21605641
- H4c4: (TS28, RT-PCR) PMID:21605641; (TS27, RT-PCR) PMID:21605641
- H4c6: (TS28, RT-PCR) PMID:21605641; (TS27, RT-PCR) PMID:21605641
- H4c8: (TS27, RT-PCR) PMID:21605641; (TS28, RT-PCR) PMID:21605641
- H4c9 (H4 clustered histone 9): (TS27, RT-PCR) PMID:21605641; (TS28, RT-PCR) PMID:21605641
- Hadh: (TS28, RT-PCR)
- Hars1: (TS28, RT-PCR)
- Hbb-bh2: (TS28, knock-in reporter) PMID:24194600
- Hc (hemolytic complement): (TS28, RT-PCR) PMID:8138038; (TS27, RT-PCR) PMID:8138038
- Hccs: (TS28, RT-PCR)
- Hdac10: (TS28, northern) PMID:11677242; (TS28, knock-in reporter) PMID:24194600
- Hddc3: (TS28, knock-in reporter) PMID:24194600
- Hectd1: (TS28, RT-PCR) PMID:31301385
- Heg1: (TS28, knock-in reporter) PMID:24194600
- Hells: (TS28, northern) PMID:8647447; (TS28, northern) PMID:10781083; 5 more
- Hemgn: (TS28, knock-in reporter) PMID:24194600
- Hemk2: (TS28, RT-PCR) PMID:12466854
- Herpud2: (TS28, knock-in reporter) PMID:24194600
- Hes3: (TS24, RNA in situ) PMID:9152013
- Hes6: (TS28, RNA in situ) PMID:20932939
- Hesx1: (TS27, RNA in situ) PMID:20932939
- Heyl: (TS25, RNA in situ) PMID:11044625
- Hgf (hepatocyte growth factor): (TS28, RT-PCR)
- Hhip: (TS28, RT-PCR) PMID:10981962
- Hibadh: (TS28, knock-in reporter) PMID:24194600
- Hic1: (TS28, RT-PCR) PMID:21309068
- Hif1a: (TS28, RNase protection) PMID:9368100; (TS28, RNase protection) PMID:9558407; 1 more
- Higd2a: (TS24, RNA in situ) PMID:15226823; (TS28, knock-in reporter) PMID:24194600
- Hinfp: (TS28, knock-in reporter) PMID:21605641; (TS28, RT-PCR) PMID:21605641; 1 more
- Hipk2: (TS28, RT-PCR) PMID:11798164
- Hivep1: (TS27, northern) PMID:10825206
- Hivep3: (TS25, RNA in situ) PMID:12001065; (TS25, RT-PCR) PMID:12001065; 5 more
- Hlcs: (TS28, RT-PCR) PMID:12466854
- Hlx: (TS28, RNase protection) PMID:1672660
- Hmbs: (TS28, knock-in reporter) PMID:24194600
- Hmces: (TS28, RT-PCR) PMID:29020633
- Hmg20a: (TS28, RNA in situ) PMID:20932939; (TS27, RNA in situ) PMID:20932939
- Hmga1: (TS25, RNA in situ) PMID:8957086; (TS28, northern) PMID:10767541; 1 more
- Hmgb1: (TS24, immunohistochemistry) PMID:19679874
- Hmgb2: (TS28, RT-PCR) PMID:20932939
- Hmgn1: (TS28, RT-PCR) PMID:12466854
- Hmgn5: (TS28, northern) PMID:10692437
- Hmgxb4: (TS28, RNA in situ) PMID:20932939
- Hmox1: (TS26, immunohistochemistry) PMID:37480265
- Hmx2: (TS28, RNA in situ) PMID:20932939; (TS27, RNA in situ) PMID:20932939; 1 more
- Hnf4a: (TS28, RT-PCR) PMID:18803630
- Hnrnpa1: (TS27, RNA in situ) PMID:16033648
- Hnrnpab: (TS27, RNA in situ) PMID:16033648
- Hnrnpc: (TS27, RNA in situ) PMID:16033648
- Hnrnpd: (TS28, western) PMID:11103939
- Hnrnpk: (TS28, northern) PMID:9185665
- Hnrnpm: (TS28, RT-PCR) PMID:15112104
- Hnrnpr: (TS27, RNA in situ) PMID:16033648
- Homer2: (TS28, RT-PCR) PMID:10493740
- Hoxa1: (TS27, RNA in situ) PMID:20932939; (TS28, RNA in situ) PMID:20932939
- Hoxa2: (TS26, western) PMID:10789828; (TS28, RT-PCR)
- Hoxa3: (TS24, RT-PCR) PMID:11476574; (TS28, RT-PCR) PMID:11476574; 2 more
- Hoxa7: (TS28, RT-PCR)
- Hoxa9: (TS28, RT-PCR) PMID:15161102; (TS28, RNA in situ) PMID:20932939
- Hoxb1: (TS28, RNA in situ) PMID:20932939
- Hoxb5: (TS28, RT-PCR); (TS28, RNase protection) PMID:1989904
- Hoxb6: (TS28, RNA in situ) PMID:20932939
- Hoxb9: (TS27, RNA in situ) PMID:20932939; (TS28, RT-PCR) PMID:20932939; 1 more
- Hoxc10: (TS27, RNA in situ) PMID:20932939; (TS28, RNA in situ) PMID:20932939
- Hoxc8 (homeobox C8): (TS27, RNA in situ) PMID:20932939; (TS28, RNA in situ) PMID:20932939
- Hoxd12: (TS28, RNA in situ) PMID:20932939; (TS27, RNA in situ) PMID:20932939; 1 more
- Hoxd8: (TS27, RNA in situ) PMID:20932939; (TS28, RNA in situ) PMID:20932939
- Hpn: (TS28, RT-PCR) PMID:12744720
- Hras: (TS28, RT-PCR) PMID:28117393
- Hsd17b8: (TS28, RT-PCR) PMID:15112104
- Hsf1: (TS28, knock-in reporter) PMID:24194600
- Hsf2bp: (TS28, RT-PCR) PMID:12466854
- Hsh2d: (TS28, northern) PMID:12960172
- Hsp90aa1: (TS24, immunohistochemistry) PMID:12136260
- Hspa13: (TS28, RT-PCR) PMID:12466854
- Hspa4l: (TS28, RT-PCR)
